GO term: regulation of testosterone biosynthetic process
Species: Gallus gallus
Database: Gene Ontology annotations
Description: Any process that modulates the frequency, rate or extent of testosterone biosynthetic process.
Identifier: GO:2000224
Parent terms: is a regulation of ketone biosynthetic process; is a regulation of steroid biosynthetic process
Regulates: regulates testosterone biosynthetic process
Child terms with annotated genes: negative regulation of testosterone biosynthetic process (1)
Aspect: biological process
Evidence codes: IEA electronic annotation

Genes annotated directly (1):
- GPRC6A (G protein-coupled receptor class C group 6 member A): involved in, IEA

Further genes annotated to more specific terms (1):
FANCD2OS
